Disease: Lenz-Majewski hyperostotic dwarfism
Species: Xenopus tropicalis
Database: Alliance of Genome Resources disease annotations
Description: A syndrome characterized by intellectual disability, sclerosing bone dysplasia, distinct craniofacial, dental, cutaneous and distal-limb anomalies that has material basis in heterozygous mutation in the PTDSS1 gene on chromosome 8q22.1.
Identifier: DOID:0111507
Synonyms: delayed closure of fontanel, proximal symphalangism, prominent cutaneous veins,mental retardation, and progressive skeletal sclerosis; Lenz-Majewski hyperostosis syndrome; Lenz-Majewski syndrome; LMHD; multiple congenital anomalies, mental retardation, and progressive skeletal sclerosis; PTDSS1-RELATED CONDITION
Parent terms: is a autosomal dominant disease; is a bone development disease; is a intellectual disability; is a syndrome; is a Multiple Abnormalities
Evidence codes: IEA electronic annotation

Associated genes (1):
- ptdss1 (phosphatidylserine synthase 1): implicated via orthology, IEA based on PTDSS1 (Hsa)
